# hsa-miR-501-3p

Organism: Homo sapiens
Source: DIANA-TarBase v9

Targets supported by CLASH (1):
- FAM219B (family with sequence similarity 219 member B)

Targets supported by HITS-CLIP (248):
ABCB7, ABHD3, ADAM22, AHCYL1, AKAP1, AKAP11, ALDH5A1, AMOT, AP1AR, AP1G1, APC, APH1A, APPBP2, ARGLU1, ARHGAP26, ARID4B, ARIH1, ASAP2, ATP11A, ATP1A2, ATP2B2, ATP5MC1, ATP6V1G2-DDX39B, ATP8A1, ATP8A2,
ATRN, BBX, BCAT1, BCL9, BHLHE22, BHLHE41, BMP2K, BTRC, CAMSAP2, CASD1, CCNB2, CCPG1, CD44, CDC37, CDH18, CEMIP2, CHIC2, CLGN, CNEP1R1, CNN3, CNOT9, CNTNAP5, COG2, COG5, CPD,
CREB1, CRTAP, CSDE1, CYP1B1, DCLK1, DDX39B, DDX42, DENND4C, DIP2B, DNAJC2, DOK6, DOP1B, EGFR, EIF3M, ELP2, ENPP4, ENSG00000261582, ENSG00000273217, EPHA4, EPHB1, ERCC6L2, FAM120C, FAM13C, FAM168A, FAM171B,
FGF9, FN1, FOXP1, FUBP1, GCOM1, GIGYF2, GINM1, GLS, GNAQ, GNE, GOLPH3, GORASP1, GPR155, GPR37, GRIA2, GRM5, GTF2H1, GTPBP10, HIF1A, HIPK3, HNRNPR, HOXC11, HTR1E, HYCC2, INPP4A,
ITM2B, KCNF1, KDM4A, KDM7A, KIF13A, KIFAP3, KLF12, KPNA3, KPNA4, LRP1, LRP1B, LRP2, MAP7D1, MAPKBP1, MED12L, MED13, METTL17, MINK1, MOSPD1, MPPED1, MTMR6, MXI1, MYCBP2, MYZAP, NAA16,
NAA25, NADSYN1, NBDY, NCOA2, NEGR1, NNAT, NNT, NONO, NPTN, NRAS, NRCAM, NRDC, NWD2, OAZ1, OLFM3, P3R3URF-PIK3R3, PAFAH1B1, PAK3, PAX9, PCDH19, PCDH9, PCF11, PCMT1, PEX13, PHF6,
PICALM, PIK3R3, PITRM1, PLK2, PLP1, POU2F1, PPFIBP1, PPP4R2, PRCP, PRLR, PSMG2, PTBP2, PTPRD, PURA, PURB, PWWP3B, QSER1, QTRT1, RANBP2, RAPGEF6, RBM42, RBMS1, RBPJ, RCC2, REPS1,
REV3L, RFX3, RFX7, RICTOR, RIF1, RIMS1, RNF144A, RNF145, ROCK1, RSF1, RTL5, SASH1, SBNO1, SCD, SCN3A, SEC11C, SEPTIN2, SERBP1, SHOC2, SIN3A, SIX4, SLC20A1, SLC22A15, SLC25A5, SLC30A5,
SLC5A3, SMIM13, SNAP91, SORT1, SPIN1, SPOPL, SREK1, SRSF3, STMN4, SUB1, TAF4, TAMM41, TATDN1, TBC1D23, TENM1, TET3, THRB, TMEM41B, TRAPPC8, TRAPPC9, TRIM2, TSPAN5, UBE2E1, UBE2E2, UBE3C,
UBFD1, UBR5, UFL1, UPP1, UROD, USP35, USP48, VARS1, VEGFA, VPS45, VSTM2A, WDR1, WEE1, XKR4, XPO1, XPOT, YME1L1, YPEL5, YWHAZ, ZC3H14, ZFY, ZNF385B, ZRANB2

Targets supported by HITS-CLIP, PAR-CLIP (39):
ABHD2 ADGRL1 AFF4 ANP32E BMPR2 C5orf24 EIF4G1 EIF6 FAM120A FAT1 GLCCI1 HNRNPF JADE1 JDP2 KMT2A KMT2D LIN7A LMO4 MARCKS NCKAP1 NRBF2 NREP NUFIP2 ONECUT2 PEG10
PPP3CA PPP3CC PTPRF RAD21 RASSF5 RMND5A SCAF11 SCN2A SELENOT SMG1 SRRT TJP1 TOP1 ZNF644

Targets supported by PAR-CLIP (382):
AARS1, ABCC1, ABL2, ACADVL, ACTR1A, ACVR2B, ADAM15, ADIPOR2, ADO, AGAP3, AGO2, AGO4, AHCY, AHSA1, AKIRIN1, AMMECR1L, ANKIB1, ANKRD11, APBB1, APEX2, AQP9, AREG, ARFIP2, ARHGEF11, ARL8B,
ARPC2, ARPC5, ASB6, ATF3, ATF7IP, ATG5, ATP5F1B, ATP6V1B2, ATXN1, ATXN1L, BCL2L11, BTBD2, C8orf33, CALM1, CALM2, CAMTA2, CAP1, CAPRIN1, CBFA2T2, CCND1, CCND2, CCNT2, CD46, CDC27, CDCP1,
CDH1, CDK19, CDK6, CENPA, CENPL, CFAP97, CFL1, CHD7, CHERP, CHTOP, CIRSR, CKMT2, CKS2, CLDN11, CLDND1, CLIP1, CLTA, CMIP, CNTROB, COG8, COX7C, CRYZL1, CS, CSK, CSNK1A1,
CTDSPL2, CTNNA1, CXCL8, CYFIP2, CYP4F11, DARS1, DAZAP2, DCAF8, DDB2, DDX18, DDX24, DDX5, DDX6, DHX30, DIAPH1, DIDO1, DNMBP, DOCK4, DSP, DSTN, DUSP16, EBF1, EEF2, EEF2K, EFNA1,
EFNA3, EHD1, ELAVL1, EMC10, ENDOV, ENSG00000263020, ENSG00000270299, ENTREP3, EP300, EPC2, ETV1, FBN1, FBN2, FBXL14, FBXO41, FBXO45, FBXW7, FLII, FLNA, FNDC3B, FOXK1, FTH1, FYTTD1, GAPVD1, GEMIN4,
GFOD1, GFRA1, GNA11, GOLGA3, GOT1L1, GPATCH8, GPRC5A, GPRC5B, GPS2, GRINA, GRPEL2, HGH1, HINT1, HLA-DRB1, HMGCS1, HMGN3, HSPA4, HSPA5, IFIH1, IL1RAP, ILF3, INPPL1, INTS2, IPO8, IRF2BPL,
IRF9, ISOC1, ITPRID2, ITPRIPL2, JAG2, JARID2, JUN, JUP, KAZN, KBTBD2, KDM2A, KIAA0513, KLK6, KMT2E, KMT5B, KPNA6, LAMA5, LATS2, LDHB, LIN54, LIN7C, LMX1B, LONRF1, LRCH1, LRIG2,
MAGED2, MAP3K9, MAPK8, MAPT, MAST2, MAT2B, MBTD1, MCL1, MCUR1, MDFIC, MED15, MET, MFHAS1, MIS12, MMS19, MROH6, MRPL1, MRPL47, MRPS35, MSL2, MT-ND6, MT1E, MTA2, MTF2, MTRF1,
MTRFR, MTRNR2L1, MUC5B, MYORG, NACC1, NAP1L5, NBAS, NBEAL2, NCOA3, NDOR1, NDUFA1, NDUFB10, NETO2, NFAT5, NOB1, NOM1, NR1D2, NSD2, NSUN5, NUDT15, NUP155, NUP42, OGDHL, OPRD1, OR3A1,
OSER1, OTOA, PAMR1, PAPOLA, PARD6B, PBX1, PCBP1, PDP2, PDS5A, PDS5B, PEA15, PFKFB3, PGBD4, PHAF1, PHLDA1, PIP4K2C, PIP5K1A, PISD, PKP4, PLCXD2, PLEC, PLEKHB2, POC5, POLR2A, PPFIA3,
PPM1B, PPP1CC, PPP2CB, PPP2R1A, PPP4R1, PRKCSH, PRPF3, PRPF8, PRRC2C, PSAT1, PSMD11, PSMD7, PTPRJ, PTPRU, PUM1, RACK1, RAD23B, RAMP1, RAP1B, RFWD3, RGS1, RILPL2, RLF, RNF11, RNF31,
RPL3, RPS13, RPS9, RRP8, RRP9, S100A11, SCAF1, SEC24A, SEC24C, SEC61A1, SENP5, SERPINH1, SH3GL1, SH3PXD2B, SIGMAR1, SIPA1L1, SLC25A1, SLC2A1, SLC35E2B, SLC39A9, SLC7A5, SMAD4, SMTN, SNRK, SNX12,
SPINT2, SPRY2, STARD10, STIM2, STIP1, STK24, STMP1, SUGP1, SUGP2, SUGT1, SUPT6H, SYAP1, SYMPK, SYNE2, SYT7, SZRD1, TACO1, TAF13, TAOK1, TAX1BP1, TBC1D10B, TBC1D9, TCF3, TCP1, TDP2,
TENM3, TESK1, TFAP2C, THAP12, THOC5, TIGD2, TMCC3, TMED8, TMEM168, TNPO1, TNRC6B, TNRC6C, TOB1, TRA2A, TRAP1, TRIM25, TRIO, TRMT112, TTLL12, TTN, TUBA1C, TXNRD1, UBE2D3, UBE2G1, UBE2R2,
UBQLN4, UBR4, UQCRC1, USO1, USP11, USP19, USP31, USP6, VPS35, VPS4A, WDR5B, WIPF2, YY1, ZBTB2, ZBTB43, ZC3H12C, ZC3H13, ZCCHC14, ZCRB1, ZFAND5, ZFP62, ZFX, ZKSCAN1, ZMYM4, ZMYM5,
ZNF12, ZNF267, ZNF367, ZNF460, ZNF557, ZNF703, ZNF770

Targets supported by qCLASH (1):
- ARFGEF2 (ARF guanine nucleotide exchange factor 2)
